Organism: Homo sapiens
Source: miEAA, miRTarBase mature

microRNAs (4):
hsa-miR-877-3p, hsa-miR-125b-5p, hsa-miR-339-5p, hsa-miR-125a-5p

microRNA set: LBX2
